Eligmodontia typus: curated Gene Ontology annotations
Source: UniProt-GOA
Evidence codes: ISS sequence or structural similarity

NADH dehydrogenase (ubiquinone) activity (molecular function, GO:0008137)
- MT-ND3 (NADH-ubiquinone oxidoreductase chain 3): enables, ISS

mitochondrial electron transport, NADH to ubiquinone (biological process, GO:0006120)
- MT-ND3: involved in, ISS

mitochondrial inner membrane (cellular component, GO:0005743)
- MT-ND3: located in, ISS
